Organism: Mus musculus
Source: Alliance of Genome Resources disease annotations
Evidence codes: IEA electronic annotation

Associated genes (1):
- Odad1 (outer dynein arm docking complex subunit 1): implicated via orthology, IEA based on ODAD1 (Hsa)

Disease: primary ciliary dyskinesia 20
A primary ciliary dyskinesia that is characterized by autosomal recessive inheritance with outer dynein arm defect, infantile onset of chronic sinopulmonary infections, and variable occurence of laterality defects and has material basis in homozygous or compound heterozygous mutation in the CCDC114 gene on chromosome 19q13.
Identifier: DOID:0110625
Synonyms: CILD20; CILIARY DYSKINESIA, PRIMARY, 20, WITH OR WITHOUT SITUS INVERSUS; ODAD1-RELATED CONDITION
Parent terms: is a primary ciliary dyskinesia
